Set: non-recombinational repair (GO:0000726)
Species: Caenorhabditis elegans
Database: WormEnrichr library Coexpression Predicted GO Biological Process 2018
Set type: genes predicted for the term from their co-expression with genes already linked to it

Genes (30):
- ari-1.4 (Ariadne domain-containing protein;RBR-type E3 ubiquitin transferase)
- asfl-1 (putative histone chaperone asf-1-like protein)
- brc-1 (Breast cancer type 1 susceptibility protein homolog;RING-type E3 ubiquitin transferase BRCA1)
- chk-1 (Serine/threonine-protein kinase chk-1)
- ctf-4 (WDHD1/CFT4 second beta-propeller domain-containing protein)
- cyk-4 (Rac GTPase-activating protein 1)
- drsh-1 (Ribonuclease 3)
- dscc-1 (Sister chromatid cohesion protein DCC1)
- F40F8.11 (NADAR domain-containing protein)
- hcp-4 (HoloCentric chromosome binding Protein)
- inx-22 (Innexin)
- isw-1 (Chromatin-remodeling complex ATPase chain isw-1)
- lin-54 (CRC domain-containing protein;Protein lin-54)
- mcm-10 (Protein MCM10 homolog)
- mei-1 (Meiotic spindle formation protein mei-1)
- mes-4 (Histone-lysine N-methyltransferase mes-4)
- mre-11 (Double-strand break repair protein mre-11)
- nyn-2 (Zc3h12a-like Ribonuclease NYN domain-containing protein)
- pig-1 (Maternal embryonic leucine zipper kinase)
- plk-1 (Serine/threonine-protein kinase plk-1)
- pmlr-1 (FHA domain-containing protein)
- rad-51 (DNA repair protein RAD51 homolog)
- rfc-3 (Replication factor C subunit 3)
- rnh-2 (Ribonuclease H2 subunit A)
- scc-1 (Sister chromatid cohesion protein 1)
- syx-4 (Putative syntaxin-4)
- tim-1 (Protein timeless homolog)
- vrk-1 (Serine/threonine-protein kinase VRK1)
- wee-1.3 (Membrane-associated tyrosine- and threonine-specific cdc2-inhibitory kinase wee-1.3)
- ztf-8 (C2H2-type domain-containing protein)
